# developmental and epileptic encephalopathy 17

Organism: Mus musculus
Source: Rat Genome Database disease ontology annotations
Evidence codes: IAGP association of genotype and phenotype; ISO sequence orthology

A developmental and epileptic encephalopathy characterized by onset in the first weeks or months of life of intractable seizures and very poor psychomotor development that has material basis in heterozygous mutation in the GNAO1 gene on chromosome 16q13.

Genes annotated directly (1):
- Gnao1 (guanine nucleotide binding protein, alpha O): IAGP from MouseDO; ISO from OMIM; ISO from ClinVar PMID:16199547

Identifier: DOID:0080450
Synonyms: DEE17; early infantile epileptic encephalopathy 17; EIEE17
Parent terms: is a early infantile epileptic encephalopathy; is a autosomal dominant disease; is a developmental and epileptic encephalopathy
